JUNB (JunB proto-oncogene, AP-1 transcription factor subunit)
Homo sapiens, RegNetwork

Targets (661):
KLF12, ESR1, HPCA, RIMS3, SP7, PCDH17, CCR10, ACTBL2, MIR4281, RPL36A, S100A4, CIRBP, SNORD62B, PIANP, WDR13, SMG6, OVOL1, EWSR1, RSKR, CLU, HTR3A, PCDH10, TRPC5, EFTUD2, KLF15,
OR52B2, NMT1, TENT5A, MIR548Z, CDKN2A, MIR1266, MFSD11, RABGAP1L, MBNL1, RAB27B, JDP2, SAMD3, PITPNM2-AS1, ZSWIM7, SASH1, CLCF1, GSEC, ZYX, SCARF1, ATXN7L1, MAPK8, OR6B3, SLC25A12, RIN1, ZBTB32,
RHOBTB2, SLC38A3, LRRC27, UBXN4, PRKAR2A, LRRN4CL, SLC24A2, GABARAPL1, KLHL40, FADS3, TNXA, NPB, MTCH2, OR1Q1, CHST4, PIM2, E2F6, SLC4A1, RXRB, SDCBP2, TCOF1, PSMC6, RASSF1, TMEM200A, PTGS2,
ATOSA, SPMIP5, OR8G1, C6orf62, GATA4, SIX4, UBALD1, GKN1, HBP1, ACAP2, THAP10, MDC1, ATP13A4, PUSL1, STK40, ANO1, PRAF2, LOC284950, ROM1, SMAD3, ASPRV1, GCNA, MIR4322, IVL, LCE3A,
TTC31, ANXA3, GRHL3, FBRS, GNAT2, BRD8, MIR30A, TLL1, WNT10B, RAB26, STAT5B, KAT7, SRPK2, ROCK2, IL3, CAMTA1, CPNE8, TAF4, ATP6V0B, CAMKV, PRPS1, DLG3, NPTX2, TUBB6, TRAF2,
PGM5, PTH1R, MIR1253, SFTPC, FLI1, ADGRL2, ZNF207, VIT, GSTP1, PEX11A, CCDC70, ST7L, S100A3, BATF, KRTAP4-1, NPR2, BTK, EYA1, MIR4435-2HG, GPR68, TFPI2, IKZF3, SLC9A5, ATP2B1-AS1, LHX6,
LONRF1, JRK, GAN, F3, CA4, MIR4653, PLEKHG4, RIT1, MIR5702, TSPAN1, BICDL1, MIR330, SLAMF9, NRAP, HEPH, TAF15, HS3ST3B1, FDXR, VGF, XYLT1, SNCG, LY9, LOC285762, HPDL, TRIB1,
SERTAD1, ERBB3, KCNK9, IL4, TEX19, DRAP1, IL1B, DOCK9, LIMS1, STMP1, TRIM33, BCAR1, RNF34, SFN, MIR29C, NINJ2, SMARCA2, CAST, TUBB4B, MARK1, MALT1, CACNA2D3, CCNG1, MIR5008, KIF5A,
XIRP1, MIR9-3, LINC01013, BIN3-IT1, PDE4DIP, C15orf62, MIR632, LINC01270, HDAC3, PLEKHG6, IRF6, STOML2, COL5A1, DTNA, RAB37, PTPRR, ME1, LOC440028, KCNN3, TPPP2, VAT1, CTNNA1, NDRG4, TMEM40, ASB9,
PPP2R5A, CDKN1A, ASCC2, BLMH, EPS8L3, OSBPL10, NEDD4L, APBB2, STX17, KLHL21, MAD2L1BP, SLC4A8, SEPTIN4, UBC, ZC3H12A, MMP3, IQANK1, DDR1, MACC1, ANAPC5, SLC4A4, NFE2L1, SPRR1A, MIR203A, S100A8,
FOSL1, NPAS4, WDR81, SNORD62A, LOC286238, UBQLNL, RARG, SMCR5, GASK1B, KCNMB2, LINC00641, CPEB4, PROCR, COQ8B, MIR661, MIR4260, NAP1L2, AQP1, RILP, RAPGEF2, NUAK1, HPCAL4, ASB5, MIR1247, PTN,
FERMT3, LAMA3, MIR22HG, PATJ, OR8B3, CIC, KMT2B, POLR2H, ANK3, MIR802, GDPD3, BCOR, GARIN2, MAFG, UNK, EEF1A1, NR0B1, TRIM65, TMEM131L, BCL9, CYTOR, ZNF574, S100A2, BAZ2A, SGK2,
SMAD4, CHST8, ADRA1A, HSD52, CRABP2, DVL2, FAF1, LEPR, MIR3165, PDE4A, C19orf33, MIR711, SFTPD, EIF3J, NQO1, NINL, BUD31, KRT16, ARSG, AQP4-AS1, CCSER2, SPRED1, OLR1, TUBB3, VAPA,
ADGRF2P, SHOC2, KRTAP15-1, YWHAG, GABARAPL2, RTN4RL2, GDNF, HTATIP2, ATP2A2, SHC3, SRRM2-AS1, TAF10, WNT11, SLC35E4, KIF14, LMNA, SIT1, CSF2, RB1CC1, LSP1, ZCWPW1, LORICRIN, C8orf48, BCL9L, SIRT7,
SMARCB1, AHCYL2, KDM2A, MIR3117, MIR29B2, SLC50A1, GADD45B, SLC1A5, SYNPO, PCDHGA4, SERPINE1, ICA1, PLEKHM2, DGKG, SYTL2, PDE8A, MIR132, ELL2, PDIA3, SMARCA5, RNF115, FOSL2, ABHD4, TTC22, GNL1,
TMEM265, COL7A1, PORCN, BEST2, SLC6A8, SH3KBP1, BRAF, PLCL2, MICAL2, MRTFA, PRX, TGFBR2, DUS4L, CEMIP, MIR125B2, MIR22, PSMC2, ALOX12-AS1, HSPA5, PTPN4, MSC-AS1, STX16, QSER1, RPP40, LRFN1,
MIR124-2HG, ATP1B1, PICK1, NOP53, VDR, SPRED3, SFRP4, UCN2, RELT, MAPK10, KLF5, SYNGAP1, ADRA1B, SLC22A2, CLEC4M, CHI3L1, SLC3A2, CC2D1B, ELOA-AS1, TPD52L2, PPP1R13L, LRRC74BNL, HS3ST2, SEMA5A, LIMA1,
C2CD2, EIF1AX, BRCA1, TPM1, TOPORS, STK3, PSMG3, PRSS53, CXCL14, SBK3, ANXA10, KRT4, GRIN2D, NR4A3, RBPJL, GJA1, MILIP, PDGFRB, STX16-NPEPL1, SNORA74B, ESR2, LINC01216, PAK6, UTS2, SOAT2,
ABCG5, ZFYVE9, LINC01010, KRT8, SLC47A1, SLC26A1, NGF, PCSK6, ZNF703, TP73, BPIFB4, HIC1, RIPOR1, CTTNBP2NL, TRPV3, REEP3, PICART1, HELZ, PRSS54, SOS2, STBD1, MIR4665, ARID1B, IL11, POLD4,
ASPSCR1, CIP2A, PLA2G2E, DNAJA2, SPRY3, ZDHHC2, STAU2-AS1, MLLT11, TUBA4A, PPP1R9A, SMO, SACK1H, NOL4L, KLC1, CLCA2, HOXD10, OR1E1, EIF4E, NTS, PCGF5, MYH9, KCNH3, NDFIP2-AS1, MAP4K5, SPTBN4,
ADARB2, RPS6KA6, GRPR, FAM131C, CAPN2, ASAP2, RARA, RTN4RL1, PLP2, PAWR, ACADVL, SLC67A1, DYRK1A, HSP90AB1, P2RY6, RFFL, FAM180A, ABHD17B, PLEKHH3, BCL6, BEND6, REXO2, MYO1E, PFN1, CLOCK,
MAPK14, CLUH, PHLDA2, TYSND1, MIR3661, MIDEAS, TCEA2, DYNLT4, DOK3, NISCH, CLIC1, KCNK10, KCNN2, CERK, MIR139, OR4C45, FTL, MIR578, KDM3A, CSRNP1, MAP2, ENO4, NLK, TNXB, MYCBP2,
ZFP36, COQ10B, TRPV1, EGFR, FOS, HLA-DPA1, BHLHE40, POU4F3, APOM, PRR21, WNT2B, PLPBP, PCDHGB1, RBPMS-AS1, SALL1, NKX2-8, CAPN12, SNAR-F, GIGYF2, SGSM2, TCF3, SPATC1, NECAB3, MGC12916, ZNF532,
ITGA7, RBP4, PALS1, ECPAS, PROK2, STARD13, RBBP7, ADORA1, LRRC74B, NAXE, BACH1, SLC34A2, USO1, MAP7D1, TRAF3, ZNF771, CXCR5, RNF183, MMP7, PSMC1, MIR4743, KLK9, WNT1, CMAS, ABCF3,
CLDN6, RPL36A-HNRNPH2, EXD1, VGLL3, CHODL, MIR4479, OR1E2, ST8SIA6, EML2, LTBP2, LOC100132078, MIR212, ANAPC15, SRXN1, DMPK, ITGA5, LINC02908, NUP98, JUNB, DUSP4, LINC02902, TPRG1, SOX9, RAD23B, CD82,
HOOK2, PHKA1, FGF16, VPS13D, ASB2, KRT72, KDM3B, PPP2R1B, PLEC, BRICD5, MIR203B, HSPA12A, ATF1, MIR3614, KY, CTPS2, TBC1D17, NHERF2, HSPB6, SEMA3F, LDB3, EPS8L2, TBC1D8, TMPRSS13, CPA6,
VMA22, KIAA0319L, ALDH3A1, GPR108, VASP, MIR592, TNNI3, MMP9, ANKRD28, FOSB, MIR153-2
